PMC3282745-pone.0031573.s001.xls-Genes Down-Regulated By VPA-Gene Symbol
Homo sapiens, Enrichr library Rummagene signatures

Study: PMC3282745
Set type: gene sets mined from supplementary tables of open-access papers
Resource: https://rummagene.com/

Labelled down (250):
CHD3, ATF5, TOE1, IL33, TTK, CIP2A, HMMR, ACSL5, CTSS, CD34, RAMP2, MYBL2, CENPF, ICAM1, IQGAP3, IL33R, IFI35, APOBEC3B, LGALS9C, ABCA6, KIF23, NDC80, TMEM87A, NCAPH, KIFC1,
ANGPTL1, FAIM, ALYREF, TIMCC, EMP1, SELP, HOMER3, GJA5, PIGW, DIPK2B, TAX1BP3, KIF2C, FUS, RRM2, TPX2, APOBEC3G, SPC25, SKA1, GUCY1A1, ANXA3, MTHFS, GTF2I, BCL6B, BNC2, SMC1A,
ADI1, UBE2C, CENPE, XBP1, E2F8, GPR146, APOBEC3F, LRRC17, DHRS3, GMEB1, TIMELESS, NMI, DMTN, CARD6, TUBB4B, DPP3, BUB1, U2AF2, EFNB2, SAMD9L, BMX, BORCS7, KIF20B, B3GLCT, FAM217B,
EVI2B, SHCBP1, PBDC1, TXNDC15, KBTBD2, CREBBP, CCNA2, MYOF, VEPH1, HJURP, CTSO, NSUN4, CPNE5, NSMAF, KIF11, ARHGAP11A, LY6G5C, H2BC13, GIMAP6, SERPINH1, TUBA1C, CAVIN3, CDC25C, AVEN, ARHGAP24,
N4BP2, DNA2, NEXN, ASPM, OTC, CDCA3, CDCA2, PHF11, SULT1B1, NUF2, PRC1, STAP2, TYMS, EFNA1, AURKA, ZNF880, NNMT, DEPDC1, H2AC8, CCL2, MSRA, XAF1, NOS1, POLR2A, TOX,
CSGALNACT1, TLR3, NRP1, NUPR1, NRDE2, CENPO, RUNX1T1, KIF20A, ARSB, LGALS9B, TMEM117, DLGAP5, FBXO5, LRIG3, TLCD3A, RGS7BP, NIPAL2, MTERF1, TRIP13, CENPN, KIF4A, NAALADL2, BRPF3, LMNB1, PLA2G4C,
DRC8, CKAP2L, NOX4, TP53, MPDU1, RPL22L1, KAT6B, CCNB2, CD200, ALG14, TRA2A, KLRG1, TROAP, CENPA, BUB1B, PHF19, CLEC14A, VPS52, GABPB1, PLK1, PBK, CDC20, PMF1, GPER1, CXCL1,
CXCL2, DLL4, RACGAP1, CDCA8, GDF3, SMPDL3A, ABCA1, TFRC, RFTN2, CCNF, FOXM1, GIMAP7, SKA3, MKI67, CBFB, CTSK, CYTH2, CASP1, SPOCD1, HMGN2, IFIT3, KIF18B, MLIP, ZNF423, VCAM1,
IFIT2, KIF15, PTCHD4, APOBEC3D, SERPINB8, OMD, ABCA9, CXCL3, PMF1-BGLAP, NUSAP1, FERMT3, GJA4, KIF4B, THSD7A, GTSE1, ZWINT, EPC1, KIT, H2AC4, STAG1, GLT8D2, ESPL1, PLK4, MRAP2, CCNB1,
B3GNT5, PBLD, HTR2B, ANLN, LGALS9, KEAP1, CLSPN, SPAG7, GTF3C6, H1-5, PDCD1LG2, PALMD, C1QTNF6, KIF14, UHRF1, POSTN, HNRNPM, KANSL1L, ERMAP, ZFX, APOBEC3H, KLHL3, LANCL2, GPX7, KNL1
